Organism: Homo sapiens
Source: Gene Ontology annotations
Aspect: biological process
Evidence codes: IBA biological aspect of ancestor; IDA direct assay; IEA electronic annotation; IMP mutant phenotype; TAS traceable author statement

Genes annotated directly (2):
- PAPSS2: involved in, IMP PMID:23824674; TAS; IBA; IEA
- PAPSS1: involved in, IDA PMID:14747722; IDA PMID:23207770; TAS; IBA; 1 more

GO term: 3'-phosphoadenosine 5'-phosphosulfate biosynthetic process
The chemical reactions and pathways resulting in the formation of 3'-phosphoadenosine 5'-phosphosulfate, a naturally occurring mixed anhydride. It is an intermediate in the formation of a variety of sulfo compounds in biological systems.
Identifier: GO:0050428
Synonyms: 3'-phosphoadenosine 5'-phosphosulfate anabolism; 3'-phosphoadenosine 5'-phosphosulfate biosynthesis; 3'-phosphoadenosine 5'-phosphosulfate formation; 3'-phosphoadenosine 5'-phosphosulfate synthesis; 3'-phosphoadenosine 5'-phosphosulphate biosynthesis; 3'-phosphoadenosine 5'-phosphosulphate biosynthetic process
Parent terms: is a purine ribonucleotide biosynthetic process; is a purine ribonucleoside bisphosphate biosynthetic process; is a sulfur compound biosynthetic process; is a 3'-phosphoadenosine 5'-phosphosulfate metabolic process
